# N-terminal protein N-methyltransferase activity (GO:0071885)

Organism: Homo sapiens
Source: miEAA, GO Annotations indirect mature

microRNAs (29):
hsa-miR-5685, hsa-miR-124-3p, hsa-miR-7856-5p, hsa-miR-1915-5p, hsa-miR-193b-5p, hsa-miR-562, hsa-miR-3622a-3p, hsa-miR-411-5p, hsa-miR-3064-5p, hsa-miR-4437, hsa-miR-6765-3p, hsa-miR-3622b-3p, hsa-miR-4674, hsa-miR-4662a-5p, hsa-miR-3149, hsa-miR-1226-3p, hsa-miR-6872-3p, hsa-miR-1303, hsa-miR-10a-5p, hsa-miR-6504-5p, hsa-miR-4690-3p, hsa-miR-3116, hsa-miR-4433a-5p, hsa-miR-483-5p, hsa-miR-29a-5p,
hsa-miR-6832-5p, hsa-miR-1224-3p, hsa-miR-3200-3p, hsa-miR-661
